Organism: Arabidopsis thaliana
Source: Gene Ontology annotations
Aspect: biological process
Evidence codes: IMP mutant phenotype

Genes annotated directly (3):
- HYL1 (dsRNA-binding domain-like superfamily protein): acts upstream of or within, IMP PMID:15851028
- HEN1 (double-stranded RNA binding protein-related / DsRBD protein-like protein): acts upstream of or within, IMP PMID:15851028
- DCL1 (dicer-like 1): acts upstream of or within, IMP PMID:15851028

GO term: miRNA-mediated gene silencing by mRNA destabilization
An RNA interference pathway in which microRNAs (miRNAs) direct the cleavage of target mRNAs. Once incorporated into a RNA-induced silencing complex (RISC), a miRNA base pairing with near-perfect complementarity to the target mRNA will typically direct targeted endonucleolytic cleavage of the mRNA. Many plant miRNAs downregulate gene expression through this mechanism.
Identifier: GO:0035279
Synonyms: gene silencing by miRNA, mRNA cleavage; miRNA-mediated gene silencing, mRNA cleavage; mRNA cleavage involved in gene silencing by microRNA; mRNA cleavage involved in gene silencing by miRNA; mRNA destabilization-mediated gene silencing by miRNA
Parent terms: is a miRNA-mediated post-transcriptional gene silencing; is a mRNA destabilization
